Gene list: oxygen sensory neuron(WBbt:0008432)
Species: Caenorhabditis elegans
Database: WormEnrichr library Anatomic Associations WormBase 2018
Set type: genes associated with an anatomical structure

Genes (112):
- acc-2 (Acetylcholine-gated chloride channel subunit acc-2)
- ace-3 (Carboxylic ester hydrolase)
- ace-4 (Carboxylic ester hydrolase)
- ani-1 (Anillin-like protein 1)
- arl-13 (ADP-ribosylation factor-like protein 13B)
- arrd-4 (Arrestin C-terminal-like domain-containing protein)
- cah-2 (Putative carbonic anhydrase-like protein 2)
- cam-1 (Tyrosine-protein kinase receptor cam-1)
- ceh-13 (Homeobox protein ceh-13)
- che-2 (WD_REPEATS_REGION domain-containing protein)
- cho-1 (High-affinity choline transporter 1)
- clc-6 (Clc-like protein)
- cor-1 (Coronin-like protein cor-1)
- csk-1 (Serine-threonine/tyrosine-protein kinase catalytic domain-containing protein;Tyrosine-protein kinase csk-1)
- cst-1 (Serine/threonine-protein kinase cst-1 37kDa subunit)
- cst-2 (Serine/threonine-protein kinase cst-1)
- daf-25 (Dauer abnormal formation protein 25)
- daf-28 (uncharacterized protein)
- dkf-2 (Serine/threonine-protein kinase dkf-2)
- dop-4 (Dopamine receptor 4)
- dop-5 (G-protein coupled receptors family 1 profile domain-containing protein)
- dop-6 (G-protein coupled receptors family 1 profile domain-containing protein)
- dyf-11 (TRAF3-interacting protein 1)
- dyf-2 (WD repeat-containing protein dyf-2)
- eat-20 (Abnormal pharyngeal pumping eat-20)
- eat-4 (Major facilitator superfamily (MFS) profile domain-containing protein;putative vesicular glutamate transporter eat-4)
- egl-13 (HMG box domain-containing protein;Transcription factor egl-13)
- egl-2 (Potassium voltage-gated channel protein eag)
- egl-4 (cGMP-dependent protein kinase;cGMP-dependent protein kinase egl-4)
- eol-1 (Decapping nuclease)
- ets-5 (ETS domain-containing protein;ETS domain-containing transcription factor ets-5)
- F49H12.4 (uncharacterized protein)
- fax-1 (Nuclear hormone receptor family member fax-1)
- flp-10 (FMRF-Like Peptide)
- flp-11 (SPLDEEDFAPESPLQ-amide)
- flp-12 (FMRF-Like Peptide)
- flp-13 (SPSAVPLIRF-amide)
- flp-17 (FMRF-Like Peptide)
- flp-19 (WANQVRF-amide)
- flp-21 (GLGPRPLRF-amide)
- flp-3 (TPLGTMRF-amide)
- flp-8 (FMRF-Like Peptide)
- frpr-18 (FMRFamide peptide receptor frpr-18)
- gcy-1 (Receptor-type guanylate cyclase gcy-1)
- gcy-25 (Receptor-type guanylate cyclase gcy-25)
- gcy-31 (Soluble guanylate cyclase gcy-31;guanylate cyclase)
- gcy-32 (Soluble guanylate cyclase gcy-32)
- gcy-33 (Soluble guanylate cyclase gcy-33;guanylate cyclase)
- gcy-35 (Guanylate cyclase domain-containing protein;Soluble guanylate cyclase gcy-35)
- gcy-9 (Receptor-type guanylate cyclase gcy-9)
- glb-5 (Globin domain-containing protein)
- gpa-8 (Guanine nucleotide-binding protein alpha-8 subunit)
- hlh-29 (BHLH domain-containing protein)
- ins-1 (Insulin-like peptide INSL5)
- ins-3 (putative insulin-like peptide beta-type 3)
- ins-4 (putative insulin-like peptide beta-type 1)
- ins-7 (Insulin-like peptide 7;putative insulin-like peptide beta-type 4)
- inx-19 (Innexin-19)
- lin-14 (Protein lin-14)
- lin-17 (Frizzled-4)
- lin-32 (Protein lin-32)
- lin-4 (ncRNA)
- mab-21 (Protein male abnormal 21)
- mab-7 (Protein male abnormal 7)
- mapk-15 (Mitogen-activated protein kinase 15)
- mgl-3 (G-protein coupled receptors family 3 profile domain-containing protein)
- mig-13 (Abnormal cell migration protein 13)
- mir-791 (miscRNA)
- mnm-2 (Zinc finger protein mnm-2)
- mom-4 (Mitogen-activated protein kinase kinase kinase mom-4)
- ncs-1 (Neuronal calcium sensor 1)
- ncx-5 (Sodium/calcium exchanger membrane region domain-containing protein)
- nekl-1 (non-specific serine/threonine protein kinase)
- nhr-83 (pseudo)
- nlp-3 (Neuropeptide-Like Protein)
- nphp-1 (Nephrocystin-1-like protein)
- nphp-2 (ANK_REP_REGION domain-containing protein)
- nphp-4 (uncharacterized protein)
- npr-1 (Neuropeptide receptor npr-1)
- npr-17 (putative G-protein coupled receptor C06G4.5)
- npr-4 (G-protein coupled receptors family 1 profile domain-containing protein)
- oig-8 (Ig-like domain-containing protein)
- olrn-1 (G_PROTEIN_RECEP_F1_2 domain-containing protein)
- pdf-1 (Pigment dispersing factor homolog pdf-1)
- pdf-2 (Pigment dispersing factor homolog pdf-2)
- pdfr-1 (Calcitonin receptor-like protein 1)
- pdl-1 (Phosphodiesterase delta-like protein)
- pef-1 (Serine/threonine-protein phosphatase with EF-hands pef-1)
- pig-1 (Maternal embryonic leucine zipper kinase)
- plc-1 (1-phosphatidylinositol 4,5-bisphosphate phosphodiesterase epsilon-1;Phosphoinositide phospholipase C)
- pmk-3 (Mitogen-activated protein kinase pmk-3;mitogen-activated protein kinase)
- rig-4 (Protein sidekick homolog)
- rig-6 (Contactin rig-6)
- sad-1 (Serine/threonine kinase SAD-1)
- snf-3 (Sodium- and chloride-dependent betaine transporter)
- sng-1 (Synaptogyrin homolog 1)
- sra-10 (Serpentine receptor class alpha-10)
- src-1 (Tyrosine protein-kinase src-1)
- tax-2 (Cyclic nucleotide-binding domain-containing protein)
- tba-9 (Tubulin alpha chain)
- tbb-4 (Tubulin beta-4 chain)
- tmc-1 (Transmembrane channel-like protein 1)
- toe-2 (Target of ERK kinase mpk-1)
- tol-1 (TIR domain-containing protein)
- top-1 (DNA topoisomerase 1)
- trp-1 (Transient receptor ion channel domain-containing protein;Transient-receptor-potential-like protein)
- tyra-3 (G-protein coupled receptors family 1 profile domain-containing protein)
- unc-17 (Vesicular acetylcholine transporter unc-17)
- unc-47 (Vesicular GABA transporter)
- unc-86 (Transcription factor unc-86)
- Y55D5A.1 (Mediator complex subunit 8)
- zig-4 (Zwei Ig domain protein zig-4)
